PMC7386311-mmc2.xlsx-string Protein Annotations Up-Node
Homo sapiens, Enrichr library Rummagene signatures

Study: PMC7386311
Set type: gene sets mined from supplementary tables of open-access papers
Resource: https://rummagene.com/

Labelled up (12):
- GSDMA (gasdermin A)
- WNT4 (Wnt family member 4)
- MMP13 (matrix metallopeptidase 13)
- CLIC6 (CLIC family member 6)
- CSF3 (colony stimulating factor 3)
- TCIM (transcriptional and immune response regulator)
- CEACAM21 (CEA cell adhesion molecule 21)
- MRGPRX2 (MAS related GPR family member X2)
- MMP9 (matrix metallopeptidase 9)
- MRGPRX3 (MAS related GPR family member X3)
- DDIT4L (DNA damage inducible transcript 4 like)
- PRSS27 (serine protease 27)
